Organism: Homo sapiens
Source: DISEASES (Jensen lab), knowledge channel; confidence from 1 to 5

Genes annotated directly: confidence 5, MedlinePlus (5):
- NPHS2 (NPHS2 stomatin family member, podocin)
- PLCE1 (phospholipase C epsilon 1)
- WT1 (WT1 transcription factor)
- NPHS1 (NPHS1 adhesion molecule, nephrin)
- LAMB2 (laminin subunit beta 2)

Further genes annotated to more specific terms (1):
SMARCAL1

Term: nephrotic syndrome
A nephrosis characterized by marked increase in glomerular protein permeability resulting in marked elevation of urine protein levels, hypoalbuminemia, hyperlipidemia, and hypercoagulability.
Identifier: DOID:1184
Synonyms: Nephrotic Syndromes
Parent terms: is a syndrome; is a nephrosis
Child terms with annotated genes: Schimke immuno-osseous dysplasia (1); familial nephrotic syndrome (5)
